# JTE-151

Organism: Homo sapiens
Source: Probes & Drugs

Targets (4):
- CYP2C8 (cytochrome P450 family 2 subfamily C member 8): biochemical pActivity 5.17
- DRD1 (dopamine receptor D1): biochemical pActivity 5.21
- RORC (RAR related orphan receptor C): cellular pActivity 6.76
- KCNH2 (potassium voltage-gated channel subfamily H member 2): cellular pActivity 5.13
